dolichol kinase activity
Candida albicans SC5314, Gene Ontology annotations

Catalysis of the reaction: CTP + dolichol = CDP + dolichyl phosphate.

Identifier: GO:0004168
Parent terms: is a kinase activity; is a phosphotransferase activity, alcohol group as acceptor
Aspect: molecular function
Evidence codes: IBA biological aspect of ancestor

Genes annotated directly (1):
- CAALFM_C302690CA (dolichol kinase): enables, IBA
